ATAD1
Homo sapiens, miEAA, NPInter mature

microRNAs (13):
- hsa-miR-378a-3p
- hsa-miR-647
- hsa-miR-1225-3p
- hsa-miR-380-3p
- hsa-miR-576-3p
- hsa-miR-21-3p
- hsa-miR-146b-5p
- hsa-miR-628-3p
- hsa-miR-3163
- hsa-miR-888-3p
- hsa-miR-335-3p
- hsa-miR-579-3p
- hsa-miR-1233-3p
